# EYA2 (EYA transcriptional coactivator and phosphatase 2)

Organism: Homo sapiens
Source: RegNetwork

Targets (6):
RBPMS SIX1 DMRTB1 GNAI2 SIX4 GNAZ
